Organism: Rattus norvegicus
Source: Gene Ontology annotations
Aspect: molecular function
Evidence codes: IEA electronic annotation; ISO sequence orthology

Genes annotated directly (1):
- Pik3c3: enables, IEA; ISO

Genes annotated directly: enables, IEA (11):
- Pi4kb
- Pikfyve
- Pip5k1a (phosphatidylinositol-4-phosphate 5-kinase, type 1, alpha)
- Pik3cg (phosphatidylinositol-4,5-bisphosphate 3-kinase, catalytic subunit gamma)
- Pip5k1c (phosphatidylinositol-4-phosphate 5-kinase type 1 gamma)
- Pip4k2c (phosphatidylinositol-5-phosphate 4-kinase type 2 gamma)
- Pip5k1b (phosphatidylinositol-4-phosphate 5-kinase type 1 beta)
- Pip4k2b (phosphatidylinositol-5-phosphate 4-kinase type 2 beta)
- Pip5kl1 (phosphatidylinositol-4-phosphate 5-kinase-like 1)
- Pik3cd (phosphatidylinositol-4,5-bisphosphate 3-kinase, catalytic subunit delta)
- Pip4k2a (phosphatidylinositol-5-phosphate 4-kinase type 2 alpha)

Further genes annotated to more specific terms (12):
- Pik3ca (phosphatidylinositol-4,5-bisphosphate 3-kinase, catalytic subunit alpha)
- Atm
- Pi4ka
- Ipmk (inositol polyphosphate multikinase)
- Pik3c2a (phosphatidylinositol-4-phosphate 3-kinase, catalytic subunit type 2 alpha)
- Pik3c2g (phosphatidylinositol-4-phosphate 3-kinase, catalytic subunit type 2 gamma)
- Pi4k2b
- Pik3r6 (phosphoinositide-3-kinase, regulatory subunit 6)
- Pik3cb (phosphatidylinositol-4,5-bisphosphate 3-kinase, catalytic subunit beta)
- Pik3c2b (phosphatidylinositol-4-phosphate 3-kinase, catalytic subunit type 2 beta)
- Pi4k2a
- Pik3r1 (phosphoinositide-3-kinase regulatory subunit 1)

GO term: phosphatidylinositol kinase activity
Catalysis of the reaction: ATP + a phosphatidylinositol = ADP + a phosphatidylinositol phosphate.
Identifier: GO:0052742
Synonyms: 1-phosphatidylinositol kinase activity
Parent terms: is a lipid kinase activity; is a phosphotransferase activity, alcohol group as acceptor
Child terms with annotated genes: 1-phosphatidylinositol-3-phosphate 5-kinase activity (1); 1-phosphatidylinositol 4-kinase activity (4); 1-phosphatidylinositol-3-kinase activity (10); 1-phosphatidylinositol-4-phosphate 5-kinase activity (8); 1-phosphatidylinositol-5-phosphate 4-kinase activity (3); 1-phosphatidylinositol-4-phosphate 3-kinase activity (7); 1-phosphatidylinositol-4,5-bisphosphate 3-kinase activity (7); 1-phosphatidylinositol-5-kinase activity (1)
